Pathway: Classical Complement Pathway
Species: Mus musculus
Database: PathWhiz, Enrichment Map gene sets
Identifier: PW065057
Note: members projected from human orthologs

Genes (12):
C1rb C1s2 C2 C8a C3 C6 Hc C4a C1qa C1qb C9 C1qc
